Compound: PD233613
Species: Homo sapiens
Database: Probes & Drugs

Targets (4):
- AMPC: biochemical pActivity 4.4
- MEN1 (menin 1): biochemical pActivity 4.4
- KMT2A (lysine methyltransferase 2A): biochemical pActivity 4.4
- FFP: biochemical pActivity 4.85
